GO term: DNA topoisomerase type I (single strand cut, ATP-independent) activity
Species: Mus musculus
Database: Gene Ontology annotations
Description: Catalysis of a DNA topological transformation by transiently cleaving one DNA strand at a time to allow passage of another strand; changes the linking number by +1 per catalytic cycle.
Identifier: GO:0003917
Synonyms: type I DNA topoisomerase activity; type I topoisomerase activity
Parent terms: is a DNA topoisomerase activity
Aspect: molecular function
Evidence codes: IBA biological aspect of ancestor; IDA direct assay; IEA electronic annotation; ISO sequence orthology; ISS sequence or structural similarity; NAS non-traceable author statement

Genes annotated directly (4):
- Top3a (topoisomerase (DNA) III alpha): enables, IEA; ISS; IBA; ISO
- Top1mt (DNA topoisomerase 1, mitochondrial): enables, IEA; IBA
- Top1 (topoisomerase (DNA) I): enables, IDA (occurs in hypothalamus) PMID:16261531; IDA (occurs in corpus striatum) PMID:16261531; IDA (occurs in cerebellum) PMID:16261531; IDA (occurs in hippocampus) PMID:16261531; 7 more
- Top3b (topoisomerase (DNA) III beta): enables, IEA; IBA

Complexes and other annotated entities (1):
- TDRD3-TOP3B type IA topoisomerase complex: enables, NAS PMID:23912945
